PMC4172779-13048 2014 87 MOESM1 ESM.pdf-21-IRF2 IRF2
Homo sapiens, Enrichr library Rummagene transcription factors

Study: PMC4172779
Set type: gene sets mined from supplementary tables of open-access papers
Resource: https://rummagene.com/

Genes (60):
- JUND (JunD proto-oncogene, AP-1 transcription factor subunit)
- ITGB5 (integrin subunit beta 5)
- KIR3DP1 (killer cell immunoglobulin like receptor, three Ig domains pseudogene 1)
- KIR2DS4 (killer cell immunoglobulin like receptor, two Ig domains and short cytoplasmic tail 4 (gene/pseudogene))
- ITK (IL2 inducible T cell kinase)
- STT3A (STT3 oligosaccharyltransferase complex catalytic subunit A)
- KCNQ3 (potassium voltage-gated channel subfamily Q member 3)
- KCNS1 (potassium voltage-gated channel modifier subfamily S member 1)
- IRF3 (interferon regulatory factor 3)
- KCNA6 (potassium voltage-gated channel subfamily A member 6)
- KIR2DS3 (killer cell immunoglobulin like receptor, two Ig domains and short cytoplasmic tail 3)
- IRF7 (interferon regulatory factor 7)
- KCNN1 (potassium calcium-activated channel subfamily N member 1)
- ITGAM (integrin subunit alpha M)
- IVL (involucrin)
- EIF6 (eukaryotic translation initiation factor 6)
- KCNA5 (potassium voltage-gated channel subfamily A member 5)
- KIF5A (kinesin family member 5A)
- KCNJ3 (potassium inwardly rectifying channel subfamily J member 3)
- ITPR2 (inositol 1,4,5-trisphosphate receptor type 2)
- KEL (Kell metallo-endopeptidase (Kell blood group))
- KCNG1 (potassium voltage-gated channel modifier subfamily G member 1)
- KCNJ15 (potassium inwardly rectifying channel subfamily J member 15)
- ITPA (inosine triphosphatase)
- KIR2DP1 (killer cell immunoglobulin like receptor, two Ig domains pseudogene 1)
- KCNMB1 (potassium calcium-activated channel subfamily M regulatory beta subunit 1)
- ITGAD (integrin subunit alpha D)
- KIR2DS2 (killer cell immunoglobulin like receptor, two Ig domains and short cytoplasmic tail 2)
- KCNS2 (potassium voltage-gated channel modifier subfamily S member 2)
- ITGAE (integrin subunit alpha E)
- KCNJ11 (potassium inwardly rectifying channel subfamily J member 11)
- KIR3DL1 (killer cell immunoglobulin like receptor, three Ig domains and long cytoplasmic tail 1)
- KIF3C (kinesin family member 3C)
- KIR2DL1 (killer cell immunoglobulin like receptor, two Ig domains and long cytoplasmic tail 1)
- KCNH1 (potassium voltage-gated channel subfamily H member 1)
- KIR2DL4 (killer cell immunoglobulin like receptor, two Ig domains and long cytoplasmic tail 4)
- ITIH2 (inter-alpha-trypsin inhibitor heavy chain 2)
- KCNJ9 (potassium inwardly rectifying channel subfamily J member 9)
- KIR3DL3 (killer cell immunoglobulin like receptor, three Ig domains and long cytoplasmic tail 3)
- KIR2DS1 (killer cell immunoglobulin like receptor, two Ig domains and short cytoplasmic tail 1)
- IRF5 (interferon regulatory factor 5)
- ITPR3 (inositol 1,4,5-trisphosphate receptor type 3)
- KIR2DL5A (killer cell immunoglobulin like receptor, two Ig domains and long cytoplasmic tail 5A)
- KCNB1 (potassium voltage-gated channel subfamily B member 1)
- KHK (ketohexokinase)
- JUP (junction plakoglobin)
- JAG2 (jagged canonical Notch ligand 2)
- KCNJ1 (potassium inwardly rectifying channel subfamily J member 1)
- KCNK2 (potassium two pore domain channel subfamily K member 2)
- KIR3DS1 (killer cell immunoglobulin like receptor, three Ig domains and short cytoplasmic tail 1)
- KIR2DL3 (killer cell immunoglobulin like receptor, two Ig domains and long cytoplasmic tail 3)
- KCNJ13 (potassium inwardly rectifying channel subfamily J member 13)
- KCNK3 (potassium two pore domain channel subfamily K member 3)
- ITGAX (integrin subunit alpha X)
- KIR3DL2 (killer cell immunoglobulin like receptor, three Ig domains and long cytoplasmic tail 2)
- KIR2DS5 (killer cell immunoglobulin like receptor, two Ig domains and short cytoplasmic tail 5)
- ITPK1 (inositol-tetrakisphosphate 1-kinase)
- KIR2DL2 (killer cell immunoglobulin like receptor, two Ig domains and long cytoplasmic tail 2)
- KIR2DL5B (killer cell immunoglobulin like receptor, two Ig domains and long cytoplasmic tail 5B)
- KARS1 (lysyl-tRNA synthetase 1)
